Organism: Homo sapiens
Source: Enrichr library Rummagene transcription factors
Set type: gene sets mined from supplementary tables of open-access papers
Resource: https://rummagene.com/

Genes (1956):
AAAS AACS AASDH ABCA13 ABCA9 ABCB4 ABCB8 ABCC4 ABCD4 ABCF2 ABCF2-H2BK1 ABHD14A ABHD17B ABHD3 ABHD4 ABI1 ABITRAM ABL1 ABTB2 ACAA2 ACAP2 ACIN1 ACTR1B ACTR3B ACTR6
ADAM23 ADAMTS1 ADAMTS13 ADAT3 ADCK1 ADGRA3 ADH5 ADRB1 ADSS2 AEBP1 AEBP2 AFAP1 AFF3 AFF4 AFG3L2 AGO3 AGTPBP1 AHCTF1 AHSA1 AIMP2 AJUBA AK3 AK7 AKAP8 AKIRIN1
AKT3 ALCAM ALDH1A1 ALDH2 ALG2 ALG8 ALKBH5 ALKBH8 ALX1 AMMECR1L ANAPC1 ANGPTL1 ANK2 ANKFY1 ANKH ANKMY2 ANKRD11 ANKRD26 ANKRD31 ANKRD34A ANKRD42 ANKRD52 ANO5 ANP32E ANTXR1
AOC2 AOC3 AP1AR AP3S1 AP4S1 AP5Z1 APH1B APOBEC3B APOBEC3D APOBEC3F APOBEC3G APOBEC3H APOC1 APOE APRT APTX AREL1 ARFIP2 ARHGAP1 ARHGAP10 ARHGAP17 ARHGAP24 ARHGAP27 ARHGAP28 ARHGAP31
ARHGAP5 ARHGAP8 ARHGEF11 ARHGEF12 ARHGEF2 ARHGEF26 ARHGEF28 ARID2 ARID4A ARID4B ARID5A ARL13B ARL4A ARL5A ARL6 ARL8B ARPC2 ARPC5L ARRDC3 ASAH2 ASB2 ASB4 ASB7 ASPNAT ATF1
ATF2 ATF5 ATG12 ATG13 ATG3 ATG4B ATL3 ATOH8 ATP1B1 ATP1B3 ATP23 ATP2B1 ATP2C1 ATP5MC2 ATP5MJ ATP6V0D1 ATP6V1D ATP6V1E2 ATR ATXN7 ATXN7L1 ATXN7L3B AVL9 B3GALNT2 B3GALT1
B3GALT6 BACE1 BACH1 BAG1 BAG5 BAIAP2L1 BAMBI BARD1 BATF BATF3 BAZ1A BAZ2A BBX BCHE BCL10 BCL11A BCL2L11 BCL2L13 BCL2L2 BCL6 BCL9 BEND7 BFAR BFSP1 BICD1
BICD2 BID BLCAP BMP2K BNIP2 BOD1L1 BOK BOLA1 BPNT1 BRD1 BRD3 BRD3OS BRI3BP BRIX1 BRME1 BROX BTBD10 BTBD7 BTG1 BUD13 BZW2 C1S CA14 CAAP1 CAB39
CACNB4 CACUL1 CALD1 CALM1 CAMK1G CAMK2N1 CAMSAP1 CAND1 CAPN5 CAPRIN1 CARD10 CARD6 CARNMT1 CASP4 CASP5 CASP8 CATSPERE CAVIN4 CBARP CBR1 CBX5 CBX6 CC2D2A CCDC102A CCDC125
CCDC138 CCDC169-SOHLH2 CCDC171 CCDC50 CCDC51 CCDC59 CCDC6 CCDC77 CCDC78 CCDC88C CCDC90B CCN1 CCNB1IP1 CCNG2 CCNI CCNK CCNL1 CCNT1 CCNT2 CCNY CCP110 CCT2 CD302 CD46 CD47
CDC123 CDC14A CDC26 CDC42EP2 CDC7 CDCA7L CDH19 CDIN1 CDIP1 CDIPT CDK10 CDK13 CDK18 CDK2 CDK4 CDK7 CDK9 CDKN2A CDV3 CEBPD CECR2 CELF1 CEMIP2 CENPL CENPN
CEP126 CEP164 CEP170 CEP290 CEP97 CERS6 CERT1 CFAP20 CFAP263 CFAP298 CFAP44 CFAP68 CFAP69 CFAP97 CFLAR CHCHD6 CHD3 CHD9 CHMP1B CHMP5 CHPF CHPF2 CHST2 CHSY1 CHSY3
CHURC1 CIAO1 CIAPIN1 CKAP4 CKLF CLBA1 CLDN12 CLIC4 CLK2 CLNS1A CLP1 CLTA CMTM1 CNNM3 CNNM4 CNOT12 CNOT2 CNOT4 CNOT9 CNPY1 CNRIP1 CNTNAP3 CNTNAP3B CNTNAP3C COA5
COBL COL18A1 COL27A1 COL9A1 COMMD10 COMMD2 COMMD9 COMT COPZ1 CORO2A COX19 COX5B CPEB1 CPM CPSF4 CPT1A CPT1C CPTP CRACR2A CRAMP1 CREB1 CREB3L2 CRK CRKL CROCC
CRPPA CRY1 CRYBG3 CS CSMD1 CSNK1E CSNK1G3 CSNK2A2 CSPG5 CSRNP2 CSRNP3 CSTF2T CTBS CTDSP1 CTDSP2 CTH CTNNAL1 CTNND1 CTNND2 CTNS CTR9 CTSO CTSS CTXN1 CUL1
CWC22 CXXC1 CYB5D1 CYB5R2 CYBRD1 CYP2R1 CYP2U1 CYP4V2 CYREN D2HGDH DACH1 DAP3 DBF4 DCAF12 DCP1A DCP2 DCTN2 DCUN1D4 DCUN1D5 DDIAS DDIT3 DDR2 DDX21 DDX24 DDX25
DDX31 DDX46 DDX5 DDX6 DEAF1 DENND11 DENND2B DEPDC1 DESI2 DEXI DFFA DGAT2 DGKE DGKI DHCR24 DHCR7 DHRS4 DHRS4L1 DHRS4L2 DHX32 DHX36 DIAPH1 DICER1 DIPK2A DIXDC1
DKC1 DKK2 DLGAP1 DLST DLX1 DLX6 DNAAF11 DNAAF2 DNAAF5 DNAJB6 DNAJC13 DNAJC14 DNAJC2 DNAJC25 DNAJC25-GNG10 DNAJC30 DNASE1L1 DNM1L DOCK10 DOCK11 DOK1 DOLK DPH7 DPP7 DPYSL4
DR1 DRAM2 DRC8 DSG2 DTX4 DUSP12 DVL2 DVL3 DYNC2H1 DYNC2I1 DYNC2I2 DYRK2 DYRK3 E2F6 EAPP EBF1 ECPAS EDIL3 EEF1B2 EEF2K EEIG1 EFNA5 EFNB3 EGLN3 EHBP1L1
EHD3 EIF3F EIF3M EIF4E3 EIF4G1 EIF4G2 EIF5 EIF5B ELFN1 ELK3 ELK4 ELOVL4 ELOVL6 EMILIN1 ENG ENPP2 ENTR1 EP300 EPB41L2 EPC2 EPHA4 EPHA7 EPOP ERH ERMAP
ESRP1 ESRRG ESYT1 ETS2 ETV3 EXOC1 EXOSC2 EXOSC7 EXOSC9 EXPH5 EXT1 EXTL2 EZH2 F3 FADS1 FADS2 FAHD2A FAHD2B FAM110B FAM111A FAM117B FAM120A FAM120B FAM124B FAM13A
FAM13B FAM151B FAM167A FAM168B FAM174B FAM216A FAM234A FAM241A FAM53C FAM78A FANCF FANCG FANCM FAR1 FASTK FASTKD2 FBH1 FBLN1 FBXL4 FBXO10 FBXO30 FBXO33 FBXO36 FBXO45 FBXW2
FBXW7 FCF1 FCHO2 FDPS FDXACB1 FEM1C FEN1 FER FGFR4 FHL1 FHL3 FIGN FJX1 FKBP14 FKBP15 FKBP7 FKTN FLACC1 FMO4 FMR1 FNBP1 FNBP4 FOLH1 FOLH1B FOXC2
FOXF2 FOXG1 FOXJ3 FOXN3 FOXP1 FOXR2 FOXRED2 FREM2 FRS2 FSTL1 FTL FUS FXN FXR1 FYRD1 FZD1 FZD2 FZD7 GAA GAB1 GABARAPL1 GABARAPL3 GABPA GALNT1 GALNT7
GALT GART GATA3 GATA6 GATAD2B GBA1 GCC2 GCNT2 GDF11 GGA2 GGPS1 GHR GINS3 GIPC3 GLI3 GLIPR2 GLMP GNA12 GNAI1 GNAO1 GNAQ GNG12 GNG2 GNG4 GNPDA1
GNS GOLGA2 GOLGA5 GOLIM4 GOLM1 GOLPH3 GOLT1B GON4L GPATCH2L GPBP1L1 GPC1 GPNMB GPR107 GPR156 GPR176 GPR45 GPR63 GPX8 GRAP GRAPL GREB1L GRIN2D GSDME GSK3B GSPT1
GSTO2 GSTZ1 GTF2A1 GTF2B GTF2E1 GTF2H3 GTF3C4 GTF3C5 GTPBP4 GTPBP8 GUCD1 GYPC H1-10 H3-3A H3-5 HACD1 HAND2 HASPIN HAUS6 HDGF HEATR1 HEG1 HELB HERPUD1 HES1
HFE HIBADH HIBCH HIGD1A HINFP HINT2 HIP1R HIRIP3 HIVEP3 HLCS HLF HMBOX1 HMCN1 HMGA2 HMGCR HMGCS1 HMGN5 HNF4G HNMT HNRNPA0 HNRNPA1 HNRNPA1L2 HNRNPA1L3 HNRNPC HNRNPCL1
HNRNPCL2 HNRNPCL4 HNRNPU HOMER1 HOMER2 HOXA1 HOXA10 HOXA3 HOXA5 HOXC13 HOXC4 HOXC6 HPSE HS2ST1 HSD17B12 HSDL2 HSPA14 HSPB1 HSPB8 HSPBAP1 HSPG2 HTR2C IARS1 IDH1 IER2
IFI27 IFI27L1 IFI27L2 IFITM2 IFITM3 IFRD1 IFT43 IFT46 IGF2BP3 IGFBP2 IGSF10 IKBIP IKZF4 IL13RA1 IL17D IL17RC IL17RD IL20RB IL27RA IL6ST IMPACT IMPDH1 INKA2 INPP4A INPPL1
INSIG1 IPO7 IQCE IQCK IRF2BPL IRS1 IRX3 IRX6 ISCA1 ISM2 ITGA1 ITGA2 ITIH5 ITPRID2 ITPRIPL2 JAKMIP2 JAM3 JAZF1 JDP2 JMJD1C JMJD8 JPH1 JUND KANSL1L KANSL2
KANSL3 KATNAL2 KATNB1 KCNA3 KCNE4 KCNG1 KCNG3 KCNH5 KCNIP3 KCNJ2 KCNK5 KCTD10 KCTD12 KCTD20 KCTD3 KCTD5 KDELR3 KDM2A KDM5B KIAA0586 KIAA0753 KICS2 KIF21A KIF2A KIF3A
KIF5B KIF7 KIN KITLG KLF11 KLF6 KLHL8 KMT2C KMT5A KPNA1 KPNA4 KPNA6 KRABD3 KRCC1 KRR1 KTI12 L3HYPDH L3MBTL3 LAMA1 LAMA3 LAMA4 LAMB1 LAMC3 LAMTOR1 LARP4
LARP4B LBX2 LDAF1 LDHB LEF1 LEMD3 LENG9 LHX6 LIFR LIMA1 LIN7C LINS1 LIPT1 LIPT2 LLPH LMBR1 LMNB1 LNPEP LPL LPXN LRCH3 LRIF1 LRIG1 LRIG3 LRR1
LRRC42 LRRC58 LRRK1 LRRK2 LSG1 LUZP1 LYAR LZTFL1 LZTS2 M6PR MAEA MAGEA1 MAGEA10 MAGEA11 MAGEA12 MAGEA2 MAGEA2B MAGEA3 MAGEA4 MAGEA6 MAGEA8 MAGEA9 MAGEA9B MAMLD1 MAN2A1
MAP1LC3B MAP1LC3B2 MAP3K21 MAP3K5 MAP3K8 MAP3K9 MAP4K5 MAPK8 MAPKAPK2 MARK3 MARVELD1 MASTL MATN3 MAX MB21D2 MBD6 MBIP MBNL1 MCC MCIDAS MCL1 MCM10 MCMBP MCTP1 MDFIC
MDGA2 MDM2 MECOM MED19 MED22 MED28 MED31 MED6 MEF2A MELK MEN1 MEPCE METAP1 METAP2 METTL1 METTL13 METTL8 MEX3A MFAP2 MGAT2 MGAT5 MID1IP1 MIDEAS MIER1 MINDY3
MIOS MIS12 MIS18BP1 MITD1 MLH3 MLLT10 MLLT3 MMAB MNDA MNT MOB2 MOB3C MOK MON2 MORC1 MORC2 MORC3 MPST MR1 MRAS MROH6 MRPL16 MRPL17 MRPL47 MRPL49
MRPS27 MRPS35 MRPS5 MRPS9 MRRF MSANTD3 MSL2 MSMO1 MSRB2 MSRB3 MT-ATP6 MT-CO2 MT-CO3 MTA1 MTA2 MTAP MTCL3 MTF1 MTF2 MTM1 MTMR11 MTPAP MUC20 MUTYH MVP
MX1 MX2 MYH10 MYH3 MYL12A MYL12B MYL6 MYL6B MYLK MYLK3 MYO1B MYO1C N4BP1 NAA35 NAA40 NAA60 NAAA NAB2 NABP1 NABP2 NACA NACC2 NADK2 NAP1L1 NAT10
NATD1 NCAM2 NCAPG2 NCAPH NCBP3 NCKAP5 NCS1 NDOR1 NDUFAF3 NEB NECTIN1 NECTIN3 NEK11 NEMP1 NEMP2 NES NET1 NFASC NFIA NFIB NFIC NFKB1 NFKBIA NFRKB NFX1
NGDN NID2 NIPA1 NIPBL NIPSNAP1 NKAPD1 NKIRAS1 NKX2-4 NKX3-2 NKX6-1 NLGN1 NLGN2 NLGN4X NLGN4Y NLRP1 NMD3 NME4 NOB1 NOD1 NOM1 NOP58 NOTCH1 NOTCH3 NOVA1 NPHP3
NR2F1 NR2F2 NR3C1 NR4A2 NR4A3 NRAP NRBF2 NRDE2 NREP NRGN NRIP1 NRIP3 NRP2 NRROS NSD1 NSMF NSUN4 NT5C NT5M NUB1 NUCKS1 NUDCD1 NUDT10 NUDT11 NUDT21
NUDT4 NUDT5 NUDT8 NUP107 NUP160 NUP188 NUP205 NUP54 NUPR1 NXN OBSCN OBSL1 ODF2 ODF2L OGFOD1 OLIG2 OPHN1 OPN3 ORAI1 ORAI2 ORC1 ORMDL1 ORMDL2 OSBPL8 OSTF1
OTUD1 OTUD4 OXA1L PA2G4 PABPC4 PABPN1 PAFAH1B2 PAIP2 PAK2 PALB2 PALD1 PALLD PALS1 PAN2 PANK1 PAPLN PAPOLA PAPSS1 PARG PARP14 PARVA PASD1 PATL1 PAWR PAX3
PAX9 PAXIP1 PBRM1 PCBP2 PCF11 PCK2 PCLO PCMTD1 PCNX1 PCNX2 PCNX3 PCNX4 PCOLCE PCOLCE2 PCSK7 PDCD10 PDCL PDE4DIP PDE8B PDIA4 PDLIM1 PDSS1 PDZRN3 PELI2 PELO
PER3 PEX1 PEX26 PFAS PFDN2 PFKFB3 PFKP PGAP1 PGGHG PGM5 PHF23 PHF5A PHLDB2 PIAS2 PIAS3 PIGQ PIK3C2A PIK3C3 PIK3CA PIK3CD PIK3R4 PIKFYVE PIP4K2A PIP5K1A PISD
PITPNA PITRM1 PKD2 PKN2 PKNOX1 PLA2G4A PLAA PLAAT3 PLCB3 PLEKHB1 PLEKHG4 PLP2 PLPP6 PLRG1 PLXNA2 PLXND1 PMAIP1 PMP2 PMS2 PNMA1 PNN PNP PNPLA3 POGK POGLUT1
POLE3 POLM POLR1B POLR1F POLR2A POLR2H POLR3B POMT2 PPEF1 PPFIBP2 PPHLN1 PPIC PPIP5K2 PPP1R12A PPP1R15B PPP1R3F PPP1R8 PPP2R5C PPP4R3A PPP6R3 PPT1 PRDM11 PRDX6 PRIM1 PRKAA1
PRKACB PRKAG1 PRKAR1B PRKCA PRKD1 PRMT3 PRMT6 PROCR PROM1 PROX1 PRPF19 PRPF38B PRPF39 PRPSAP2 PRR13 PRR3 PRRC2B PRRG1 PRXL2C PSAT1 PSCA PSD3 PSEN1 PSMB5 PSMB7
PSMD13 PSMD5 PSMD7 PSME2 PSPH PTAR1 PTBP2 PTBP3 PTER PTGES3 PTGFRN PTGR2 PTGR3 PTH2R PTMA PTMS PTPN13 PTPN14 PTPN4 PTPRD PTPRG PTPRS PTRH1 PUM3 PURB
PUS1 PUS3 PUS7 PVR PWP2 PWWP3B PXDC1 PXMP4 PYGO1 PYHIN1 QPRT QRICH1 QSER1 QSOX2 RAB11B RAB12 RAB15 RAB21 RAB2B RAB30 RAB7A RABEP1 RABGAP1 RABL2A RABL2B
RABL6 RAD23B RAI14 RANBP10 RAP1A RAP1B RAP1BL RAP1GAP2 RAPGEF4 RAPGEF5 RASL10B RASSF3 RBAK RBFOX2 RBM17 RBM25 RBM43 RBMS1 RBMX RBPMS2 RCC2 RCE1 RCN1 RCOR1 RDH11
RECK RECQL REEP2 REPIN1 REST REV1 REXO4 RFPL4B RFX7 RGMB RGS2 RHBDD2 RHEB RHOBTB1 RHOBTB3 RHOF RHOJ RIC1 RIC8A RIGI RIMKLB RIMOC1 RIOX2 RMI1 RMND5A
RMP64 RNASEL RND3 RNF149 RNF150 RNF152 RNF157 RNF2 RNF25 RNF31 RNF38 RNF4 RNF41 RNF7 RNMT RO60 ROCK1 RPE RPEL1 RPL12 RPL22L1 RPL24 RPL26 RPL26L1 RPL27A
RPL32 RPL34 RPL35A RPL36A RPL36AL RPL37 RPL39L RPL7A RPL9 RPP14 RPP38 RPP40 RPRD1A RPRD2 RPS13 RPS23 RPS25 RPS26 RPS26P11 RPS27 RPS29 RPS3 RPS3A RPS6 RPS6KC1
RPS8 RPSA RPSA2 RRAS2 RRP1B RSBN1L RSF1 RSRC2 RWDD2B RXRA RXYLT1 RYBP S100A10 S100B SACM1L SAMD4A SAMD5 SARM1 SART3 SATB1 SCAF11 SCARF2 SCN3A SCYL2 SDAD1
SDC2 SDE2 SDR39U1 SEC16A SEL1L SEMA3C SEMA3G SEPHS2 SESN3 SET SETD1A SETD3 SETD4 SETD5 SETD6 SETD7 SETSIP SETX SF1 SF3B6 SFPQ SFT2D2 SGCB SH3RF1 SHC1
SHMT2 SHROOM4 SIAH2 SIGMAR1 SIK3 SIKE1 SINHCAF SIRAL1 SIX1 SIX4 SKI SKIL SKP2 SLC10A3 SLC11A2 SLC16A1 SLC16A7 SLC19A2 SLC1A1 SLC22A15 SLC25A1 SLC25A17 SLC25A22 SLC25A33 SLC25A36
SLC25A45 SLC25A46 SLC25A48 SLC2A10 SLC2A6 SLC30A7 SLC31A1 SLC33A1 SLC35C1 SLC35E3 SLC36A4 SLC38A2 SLC38A6 SLC38A7 SLC39A8 SLC39A9 SLC43A1 SLC43A3 SLC44A1 SLC4A2 SLC4A7 SLC50A1 SLC5A3 SLC6A15 SLC71A2
SLC7A6 SLFN5 SLIT1 SLITRK5 SMAD1 SMAD4 SMAD6 SMAGP SMARCA1 SMARCA2 SMARCA5 SMARCAD1 SMARCAL1 SMC4 SMIM15 SMIM30 SMN1 SMN2 SMUG1 SNAI2 SNAPC1 SNAPC4 SNIP1 SNRK SNRNP200
SNU13 SNX25 SNX27 SOCS6 SOHLH2 SP100 SP140 SP140L SP3 SP4 SPECC1 SPECC1L SPICE1 SPIN1 SPOP SPRYD4 SPTLC2 SPTY2D1 SQLE SRCAP SREBF1 SRPX SRRT SRSF8 SS18
SS18L2 SSNA1 ST3GAL1 ST6GAL1 ST6GALNAC4 ST7 STAMBPL1 STARD4 STARD7 STAT2 STAT6 STEAP1 STEAP1B STEAP3 STIL STOM STOML2 STON1 STON1-GTF2A1L STRN3 STX17 STXBP2 STXBP6 SUB1 SUMO1
SUOX SUPT16H SURF2 SURF4 SURF6 SUSD6 SUV39H2 SVIL SVIP SWAP70 SYDE1 SYF2 SYK SYNJ1 SYNJ2BP SYT13 SYT15 SYT15B TACC2 TAF10 TAF13 TAF1A TAF1D TAF4B TAF6L
TAGLN2 TAOK3 TAPT1 TARBP2 TARS1 TARS3 TASOR TASOR2 TBC1D13 TBC1D15 TBC1D23 TBC1D32 TBK1 TBKBP1 TBL1XR1 TBX6 TBXAS1 TCF4 TCF7L2 TDP1 TDRD7 TDRP TEAD1 TEAD4 TENT4B
TEP1 TET1 TET2 TET3 TEX15 TEX9 TFAP4 TFB2M TFDP2 TFG TFPI TGFB1 TGFB3 TGFBR2 TGS1 THAP7 THBS3 THOC1 THOC5 THSD7A TIAL1 TIGAR TIGD2 TIMELESS TIMM8B
TIMMDC1 TINF2 TLCD1 TLCD3A TLE1 TLE4 TLR3 TM2D3 TM9SF1 TMA16 TMCO6 TMED8 TMEM120B TMEM126B TMEM127 TMEM131 TMEM131L TMEM165 TMEM182 TMEM203 TMEM243 TMEM250 TMEM263 TMEM38A TMEM39A
TMEM39B TMEM41B TMEM44 TMEM54 TMF1 TMOD1 TMPPE TMTC3 TMX3 TNFRSF1A TNIP2 TNPO1 TNRC18 TNS3 TOB2 TOE1 TOMM20 TOP2B TOP3A TOPORS TOR1A TOR1AIP2 TOR1B TOR2A TOX
TP53BP2 TPBGL TPD52L2 TPP1 TPR TPST2 TPTEP2-CSNK1E TRA2A TRAF3 TRAF6 TRAF7 TRAM2 TRANK1 TRAPPC6B TRIM11 TRIM16 TRIM16L TRIM21 TRIM32 TRIM36 TRIM38 TRIM43 TRIM43B TRIM44 TRIM49
TRIM49B TRIM49C TRIM49D1 TRIM49D2 TRIM51 TRIM51G TRIM64 TRIM64B TRIM64C TRIM77 TRIP12 TRIP6 TRMO TRMT10C TRMT5 TRNT1 TRO TRPC1 TRPM3 TRUB2 TSC1 TSFM TSHZ1 TSKU TSNAXIP1
TSPAN12 TSPAN13 TSPAN31 TST TTC39A TTC5 TTC8 TTF1 TTL TTLL5 TTPA TUBB6 TUFT1 TXN TXNDC11 TXNDC9 TXNL4B TXNRD1 TYW2 TYW3 U2SURP UAP1 UAP1L1 UBA6 UBALD1
UBAP1L UBE2B UBE2D3 UBE2G1 UBE2N UBE2NL UBE2R2 UBE3C UBP1 UBR4 UCK2 UCP2 UGCG UGGT1 UGT8 UHRF2 UMPS UNC119B UNC50 UNG UPF2 UROS USH2A USP10 USP15
USP20 USP22 USP25 USP31 USP42 UTP11 UTP15 UTP25 UTP3 UTP4 VAC14 VANGL1 VAV2 VEPH1 VHL VILL VIM VKORC1L1 VLDLR VOPP1 VPS11 VPS13A VPS4B VSIG10 VTI1B
VWA5A WARS1 WASF1 WASHC4 WBP11 WDR12 WDR19 WDR26 WDR35 WDR36 WDR53 WDR55 WDR74 WDR75 WDR81 WDR91 WFDC1 WIPF1 WIPI2 WLS WNK3 WNK4 WNT10B WNT3 WWC2
WWTR1 XBP1 XPC XPO6 XPOT XYLT1 YAP1 YBX3 YDJC YEATS4 YIPF5 YME1L1 YTHDC1 YWHAG YY1 YY1AP1 ZAP70 ZBED3 ZBED5 ZBED6 ZBTB1 ZBTB11 ZBTB14 ZBTB2 ZBTB35
ZBTB38 ZBTB44 ZBTB47 ZBTB6 ZC3H11A ZC3H11B ZC3H14 ZC3H4 ZC3H8 ZC3HAV1 ZC4H2 ZCCHC7 ZCCHC8 ZCCHC9 ZCWPW1 ZDHHC17 ZDHHC23 ZDHHC5 ZDHHC6 ZDHHC7 ZFAND5 ZFP36L1 ZFP69 ZFP90 ZFR
ZFYVE1 ZFYVE26 ZHX2 ZIC1 ZMYM1 ZMYND19 ZNF106 ZNF148 ZNF18 ZNF189 ZNF202 ZNF212 ZNF217 ZNF24 ZNF267 ZNF282 ZNF316 ZNF365 ZNF384 ZNF394 ZNF408 ZNF462 ZNF473 ZNF532 ZNF598
ZNF618 ZNF639 ZNF646 ZNF664 ZNF668 ZNF670 ZNF688 ZNF740 ZNF746 ZNF768 ZNF775 ZNF777 ZNF786 ZNF800 ZNF827 ZNF839 ZNG1A ZNG1B ZNG1C ZNG1E ZNG1F ZNHIT2 ZNHIT6 ZNRD2 ZPR1
ZSCAN5A ZSCAN5B ZSCAN5C ZSCAN5DP ZSWIM6 ZZZ3

Set: PMC9013128-NIHMS1795992-supplement-4.xlsx-501mel ARID2 KO Downregulated-Gene Name ARID2
Study: PMC9013128
